microRNA set: RP5-1142A6.9
Species: Homo sapiens
Database: miEAA, NPInter mature

microRNAs (4):
- hsa-miR-339-5p
- hsa-miR-4458
- hsa-miR-4500
- hsa-miR-665
